# regulation of protein kinase C signaling

Organism: Sus scrofa
Source: Gene Ontology annotations
Aspect: biological process
Evidence codes: IEA electronic annotation

Any process that modulates the frequency, rate, or extent of a series of reactions, mediated by the intracellular serine/threonine kinase protein kinase C, which occurs as a result of a single trigger reaction or compound.

Genes annotated directly (1):
- AKAP12 (A-kinase anchoring protein 12): involved in, IEA

Further genes annotated to more specific terms (3):
- CD40 (CD40 molecule)
- DGKQ (diacylglycerol kinase theta)
- HSPB1 (heat shock protein family B (small) member 1)

Identifier: GO:0090036
Parent terms: is a regulation of intracellular signal transduction
Regulates: regulates protein kinase C signaling
Child terms with annotated genes: positive regulation of protein kinase C signaling (2); negative regulation of protein kinase C signaling (1)
